anasarca
Mus musculus, Mouse Genome Informatics, Mammalian Phenotype annotations of single-gene genotypes

widespread swelling due to effusion of serous fluid into the extracellular space, especially into the connective tissue

Identifier: MP:0011738
Synonyms: extreme generalized edema; extreme generalized oedema; generalized massive edema; generalized massive oedema
Parent terms: is a generalized edema

Genes whose perturbation gives this phenotype (2):
- Bpnt1 (3'(2'), 5'-bisphosphate nucleotidase 1): Bpnt1<tm1Yrk>/Bpnt1<tm1Yrk> PMID:23479625
- Parva (parvin, alpha): Parva<tm1Ref>/Parva<tm1Ref> PMID:19798050
